Compound: PD232878
Species: Homo sapiens
Database: Probes & Drugs

Targets (7):
- ALDH1A1 (aldehyde dehydrogenase 1 family member A1): biochemical pActivity 4.55
- CYP1A2 (cytochrome P450 family 1 subfamily A member 2): biochemical pActivity 4.6
- CYP2C19 (cytochrome P450 family 2 subfamily C member 19): biochemical pActivity 5.4
- CYP2D6 (cytochrome P450 family 2 subfamily D member 6 (gene/pseudogene)): biochemical pActivity 4.95
- CYP3A4 (cytochrome P450 family 3 subfamily A member 4): biochemical pActivity 4.7
- FTL (ferritin light chain): biochemical pActivity 4.8
- TGR: biochemical pActivity 4.3
